# Highly expressed in CD19 lymphocyte

Organism: Rattus norvegicus
Source: miEAA, Cellular miRNAome Highly expressed mature

microRNAs (8):
rno-miR-150-5p rno-miR-142-5p rno-let-7f-5p rno-miR-181a-5p rno-let-7c-5p rno-miR-16-5p rno-miR-92a-3p rno-let-7g-5p
